Organism: Candida albicans SC5314
Source: Gene Ontology annotations
Aspect: cellular component
Evidence codes: IBA biological aspect of ancestor

Genes annotated directly (1):
- YCG1 (condensin subunit): is active in, IBA

Further genes annotated to more specific terms (64):
- ASK1 (Ask1p)
- BUB1 (protein kinase)
- BUB3 (Bub3p)
- CAALFM_C101180CA (uncharacterized protein)
- CAALFM_C108150CA (uncharacterized protein)
- CAALFM_C112660WA (coiled-coil domain-containing protein)
- CAALFM_C201730WA (kinetochore-associated Ndc80 complex subunit)
- CAALFM_C205900WA (SUMO ligase)
- CAALFM_C207510WA (uncharacterized protein)
- CAALFM_C207530CA (serine/threonine protein kinase)
- CAALFM_C304690CA (uncharacterized protein)
- CAALFM_C400030CA (uncharacterized protein)
- CAALFM_C400800WA (Smc5-Smc6 complex subunit)
- CAALFM_C406150CA (uncharacterized protein)
- CAALFM_C504790CA (uncharacterized protein)
- CAALFM_C604120CA (uncharacterized protein)
- CAALFM_CR01070WA (uncharacterized protein)
- CAALFM_CR02680WA (kinetochore-associated Ndc80 complex subunit)
- CAALFM_CR05840WA (uncharacterized protein)
- CAALFM_CR06920WA (uncharacterized protein)
- CDC14 (phosphoprotein phosphatase)
- CDC5 (polo kinase)
- CHL4 (Chl4p)
- CSE4 (centromeric DNA-binding histone H3-like protein)
- CSM1
- DAD1 (Dad1p)
- DAD2 (Dad2p)
- DAD3 (Dad3p)
- DAD4 (Dad4p)
- DAM1 (Dam1p)
- DDC1 (Ddc1p)
- DLH1 (recombinase)
- DUO1 (Duo1p)
- HHT1 (Hht1p)
- HHT21 (Hht21p)
- HSK3 (Hsk3p)
- IML3
- IPL1 (aurora kinase)
- KAR3 (Kar3p)
- KRP1
- MAD2 (spindle checkpoint protein)
- MCM2 (MCM DNA helicase complex subunit)
- MEC3 (Mec3p)
- MIF2 (Mif2p)
- MMS21 (SUMO ligase)
- MPS1 (serine/threonine/tyrosine protein kinase)
- MTW1 (MIND complex subunit)
- NNF1
- NSL1
- NUF2 (kinetochore-associated Ndc80 complex subunit)
- ORC4 (origin recognition complex subunit 4)
- RAD50 (MRX complex DNA-binding subunit)
- RAD51 (recombinase)
- SCM3
- SMC1 (cohesin subunit)
- SMC2 (condensin subunit)
- SMC3 (cohesin subunit)
- SMC5 (DNA repair ATPase)
- SMC6 (DNA repair protein)
- SMT3 (SUMO family protein)
- SPC19 (Spc19p)
- SPC34 (Spc34p)
- STU2
- YCS4 (condensin subunit)

GO term: condensed chromosome
A highly compacted molecule of DNA and associated proteins resulting in a cytologically distinct structure.
Identifier: GO:0000793
Parent terms: is a chromosome
Child terms with annotated genes: condensed chromosome, centromeric region (48); condensed nuclear chromosome (11); Smc5-Smc6 complex (5)
